wilms tumor
Homo sapiens, Enrichr library OMIM Expanded

Set type: genes associated with a disease
Resource: http://www.omim.org/downloads

Genes (84):
- ADCY1 (adenylate cyclase 1)
- ADCY2 (adenylate cyclase 2)
- ADCY5 (adenylate cyclase 5)
- ADORA2A (adenosine A2a receptor)
- ADRB2 (adrenoceptor beta 2)
- AHR (aryl hydrocarbon receptor)
- AIP (AHR interacting HSP90 co-chaperone)
- AKAP13 (A-kinase anchoring protein 13)
- APC (APC regulator of Wnt signaling pathway)
- ARHGEF4 (Rho guanine nucleotide exchange factor 4)
- ARNT (aryl hydrocarbon receptor nuclear translocator)
- AXIN2 (axin 2)
- BUB1 (BUB1 mitotic checkpoint serine/threonine kinase)
- CAV1 (caveolin 1)
- CAV3 (caveolin 3)
- CCND1 (cyclin D1)
- CDK1 (cyclin dependent kinase 1)
- CDX2 (caudal type homeobox 2)
- CEBPA (CCAAT enhancer binding protein alpha)
- CGA (glycoprotein hormones, alpha polypeptide)
- CREB1 (cAMP responsive element binding protein 1)
- CREBBP (CREB binding lysine acetyltransferase)
- CRHR1 (corticotropin releasing hormone receptor 1)
- CSNK2A1 (casein kinase 2 alpha 1)
- CSNK2A2 (casein kinase 2 alpha 2)
- CTBP1 (C-terminal binding protein 1)
- CTNNB1 (catenin beta 1)
- CXCR2 (C-X-C motif chemokine receptor 2)
- DRD1 (dopamine receptor D1)
- DRD2 (dopamine receptor D2)
- EGFR (epidermal growth factor receptor)
- EP300 (EP300 lysine acetyltransferase)
- FOS (Fos proto-oncogene, AP-1 transcription factor subunit)
- FUS (FUS DNA/RNA binding protein)
- GIPC1 (GIPC PDZ domain containing family member 1)
- GNAI2 (G protein subunit alpha i2)
- GNAQ (G protein subunit alpha q)
- GNAS (GNAS complex locus)
- GPC3 (glypican 3)
- GTF2B (general transcription factor IIB)
- HDAC2 (histone deacetylase 2)
- HMGA2 (high mobility group AT-hook 2)
- HNF1A (HNF1 homeobox A)
- HNF1B (HNF1 homeobox B)
- HNF4A (hepatocyte nuclear factor 4 alpha)
- HSP90AA1 (heat shock protein 90 alpha family class A member 1)
- IGF1R (insulin like growth factor 1 receptor)
- IQGAP1 (IQ motif containing GTPase activating protein 1)
- JAK1 (Janus kinase 1)
- JAK2 (Janus kinase 2)
- KPNA2 (karyopherin subunit alpha 2)
- LHB (luteinizing hormone subunit beta)
- LHCGR (luteinizing hormone/choriogonadotropin receptor)
- MEN1 (menin 1)
- MTACR1
- NCOR2 (nuclear receptor corepressor 2)
- NFKB1 (nuclear factor kappa B subunit 1)
- NHERF1 (NHERF family PDZ scaffold protein 1)
- NR2F1 (nuclear receptor subfamily 2 group F member 1)
- OPRD1 (opioid receptor delta 1)
- PIK3R1 (phosphoinositide-3-kinase regulatory subunit 1)
- PLAG1 (PLAG1 zinc finger)
- POU2F1 (POU class 2 homeobox 1)
- POU6F2 (POU class 6 homeobox 2)
- PPARA (peroxisome proliferator activated receptor alpha)
- PPP2CA (protein phosphatase 2 catalytic subunit alpha)
- PRKACA (protein kinase cAMP-activated catalytic subunit alpha)
- PTGIR (prostaglandin I2 receptor)
- PTK2 (protein tyrosine kinase 2)
- PTPN13 (protein tyrosine phosphatase non-receptor type 13)
- PTPRK (protein tyrosine phosphatase receptor type K)
- PTPRU (protein tyrosine phosphatase receptor type U)
- RELA (RELA proto-oncogene, NF-kB subunit)
- RGS18 (regulator of G protein signaling 18)
- SMAD1 (SMAD family member 1)
- STAT3 (signal transducer and activator of transcription 3)
- TFAP2A (transcription factor AP-2 alpha)
- THRA (thyroid hormone receptor alpha)
- TSHB (thyroid stimulating hormone subunit beta)
- TSHR (thyroid stimulating hormone receptor)
- VIPR1 (vasoactive intestinal peptide receptor 1)
- WT1 (WT1 transcription factor)
- WT3 (Wilms tumor-3)
- WT4 (Wilms tumor-4)
